sinonasal undifferentiated carcinoma
Homo sapiens, Rat Genome Database disease ontology annotations

A nasal cavity carcinoma that arises from the sinonasal tract and that is characterized by the presence of small to medium size malignant cells.

Identifier: DOID:0080799
Parent terms: is a paranasal sinus cancer; is a nasal cavity carcinoma
Evidence codes: EXP inferred from experiment; IEP expression pattern

Genes annotated directly (3):
- MAML3 (mastermind like transcriptional coactivator 3): EXP from CTD PMID:24859338
- SMARCB1 (SWI/SNF related BAF chromatin remodeling complex subunit B1): IEP PMID:30120966
- PAX3 (paired box 3): EXP from CTD PMID:24859338
